Regulator: Aes (TLE family member 5, transcriptional modulator)
Species: Mus musculus
Database: RegNetwork

Targets (8):
- Msx1 (msh homeobox 1)
- Pou2f1 (POU domain, class 2, transcription factor 1)
- Six3 (sine oculis-related homeobox 3)
- Six6 (sine oculis-related homeobox 6)
- Tle1 (transducin-like enhancer of split 1)
- Tle4 (transducin-like enhancer of split 4)
- Tle5 (TLE family member 5, transcriptional modulator)
- Traf1 (TNF receptor-associated factor 1)
